myelin assembly (GO:0032288)
Mus musculus, miEAA, GO Annotations indirect mature

microRNAs (8):
- mmu-miR-149-5p
- mmu-miR-181a-5p
- mmu-miR-223-3p
- mmu-miR-24-3p
- mmu-miR-324-3p
- mmu-miR-340-5p
- mmu-miR-34b-5p
- mmu-miR-9-5p
